# sympathetic nervous system

Organism: Danio rerio
Source: ZFIN single-gene phenotypes, by affected structure or process
Aspect: zebrafish anatomy

Autonomic nervous system that originates beginning at the thoracic and lumbar areas of the spinal cord.  Sympathetic neurons are primarily adrenergic producing the neurotransmitter noradrenalin along with other neuropeptides.

Genes whose perturbation gives this phenotype (6):
- erbb2 (erb-b2 receptor tyrosine kinase 2): (neuron absent) erbb2<st61/st61> ZDB-PUB-080707-10
- ptpn11a (protein tyrosine phosphatase non-receptor type 11a): (neuron decreased amount) WT + MO4-ptpn11a ZDB-PUB-100525-19; (neuron decreased amount) WT + MO3-ptpn11a ZDB-PUB-100525-19
- foxd3 (forkhead box D3): (neuron decreased amount) WT + MO3-foxd3 ZDB-PUB-071219-5; (neuron absent) WT + MO3-foxd3 ZDB-PUB-071219-5
- fscn1a (fascin actin-bundling protein 1a): (malformed) fscn1a<zd1011/zd1011>; zdf15Tg ZDB-PUB-150122-3; (malformed) fscn1a<zd1011/zd1011> ZDB-PUB-150122-3; (decreased size) fscn1a<zd1011/zd1011> ZDB-PUB-150122-3
- erbb3b (erb-b2 receptor tyrosine kinase 3b): (neuron absent) erbb3b<st48/st48> ZDB-PUB-080707-10
- med12 (mediator complex subunit 12): (lacks parts or has fewer parts of type sympathetic neuron) med12<m807/m807> ZDB-PUB-990416-2; (has fewer parts of type norepinephrine secreting cell) med12<m807/m807> ZDB-PUB-061108-27

Further genes annotated to more specific terms (3):
- nf1a (neurofibromin 1a)
- utp25 (UTP25 small subunit processor component)
- vstm2lb (V-set and transmembrane domain containing 2 like b)

Identifier: ZFA:0001576
Parent terms: is a autonomic nervous system
Child terms with annotated genes: sympathetic chain ganglion (1); superior cervical ganglion (3); sympathetic neuron (1)
